# Elevated urinary pyrroline hydroxycarboxylic acid level

Organism: Homo sapiens
Source: Human Phenotype Ontology gene annotations

The amount of pyrroline hydroxycarboxylic acid in the urine, normalized for urine concentration, is above the upper limit of normal.

Genes with this phenotype in their diseases (1):
- ALDH4A1 (aldehyde dehydrogenase 4 family member A1): hyperprolinemia type 2 (OMIM:239510)

Identifier: HP:6000620
Synonyms: Elevated urinary 3-hydroxy-L-1-pyrroline-5-carboxylate level; Elevated urine L-delta1-pyrroline 3-hydroxy-5-carboxylate level
Parent terms: is a Elevated urinary carboxylic acid
